Organism: Homo sapiens
Source: miEAA, miRWalk GO mature

microRNAs (15):
hsa-miR-1-3p, hsa-miR-124-3p, hsa-miR-125a-5p, hsa-miR-125b-5p, hsa-miR-155-5p, hsa-miR-199a-5p, hsa-miR-204-5p, hsa-miR-211-5p, hsa-miR-223-3p, hsa-miR-26a-5p, hsa-miR-26b-5p, hsa-miR-330-5p, hsa-miR-335-5p, hsa-miR-346, hsa-miR-379-5p

microRNA set: GO0046888 negative regulation of hormone secretion
